microRNA set: chr11 61792495 61815240
Species: Homo sapiens
Database: miEAA, miRBase Cluster precursor

microRNAs (2):
hsa-mir-611 hsa-mir-1908
